inner kinetochore
Candida parapsilosis CDC317, Gene Ontology annotations

The region of a kinetochore closest to centromeric DNA which contains many CENP proteins organized in various subcomplexes including CENP-C, CENP-LN, CENP-HIKM, CENP-OPQUR and CENP-TWSX, but excluding the CENP-A containing heterochromatin.

Identifier: GO:0000939
Synonyms: condensed chromosome inner kinetochore; condensed nuclear chromosome inner kinetochore; inner kinetochore of condensed chromosome; inner kinetochore of condensed nuclear chromosome
Parent terms: is a protein-containing complex; part of kinetochore
Child terms with annotated genes: Mis6-Sim4 complex (2)
Aspect: cellular component
Evidence codes: IEA electronic annotation

Genes annotated directly (1):
- IPL1 (aurora kinase): part of, IEA

Further genes annotated to more specific terms (2):
- CPAR2_807580 (uncharacterized protein)
- CHL4 (Chl4p)
